Gene list: VN1R2 IDG GPCR ARCHS4 coexpression
Species: Homo sapiens
Database: Enrichr library ARCHS4 IDG Coexp
Set type: genes whose expression correlates most with the named gene across public RNA-seq samples
Resource: http://amp.pharm.mssm.edu/archs4

Genes (299):
OR7E104P, LELP1, TPPP2, CCDC196, MEIOC, ERICH2, MISFA, TMCO5B, RP11-613H2.1, SPATA31A1, PRSS58, TEX38, TNP1, SPATA4, RP5-1042K10.12, MARCHF10, SOX30, C21orf140, PCSK4, RP11-798K23.3, EQTN, GOLGA6L22, RP11-124L9.2, RNASEH1P2, RPS6P21,
TEX55, AC000367.1, GIGYF2, GOLGA6L4, TEX44, LRRC74A, UBL4B, ATXN3L, RP11-384K6.6, UBE2U, SPANXN2, CCDC185, SPAM1, TP53TG3D, GOLGA2P9, ANKRD30BP3, GOLGA6L9, RP11-91K8.4, CALR3, DRICH1, TSSK3, ZP3RP, NPIPB4, CTC-479C5.6, SSUH2,
LRRC37A3, CYP11B1, FAM186A, TBATA, GOLGA6B, SEPTIN4, AC004987.9, RP11-486O13.5, GAS2L1P2, BPIFA3, SPANXD, ACTRT2, RP11-104H15.12, VN1R32P, SPATA31D1, SPANXN1, AGAP13P, TMEM31, H1-9P, GOLGA6A, RP11-244K5.6, RP11-100G15.12, LPIN1, ETNK2, C20orf141,
RP5-860F19.8, KIF2B, RNF148, FAM153A, DUSP21, DBIL5P, TTLL8, ACTL7B, C3orf22, RGPD3, RP11-114H24.2, OR11K1P, NCOR1P1, GOLGA8T, LRTM3, TSSK2, RP11-1379J22.7, CXorf51B, SPATA12, TP53TG5, TSPAN16, TCP11, GOLGA8F, C1orf94, FAM153B,
CTD-2568A17.1, SPATA31A5, RP11-848G14.5, RP11-294C11.11, GOLGA6D, RP11-457D20.2, ST6GALNAC2, NPIPB7, TBC1D3G, GARIN3, UBQLNL, PRNT, SPANXN5, ODF1, BOD1L2, IFT80, GOLGA6L5P, FAM187B, U51561.1, GTF2IP13, TBC1D29P, DNAJB8, SPATA31A3, LOXHD1, TPD52L3,
RGS22, GOLGA6L1, GARIN2, TNP2, CRISP2, HMGB4, PRM3, SPATA31F2P, CYLC1, SLFNL1, CAPZA3, OTOG, SPZ1, EVX2, UBQLN3, C10orf62, RP11-404K5.2, SPANXN4, AC130709.1, SPMAP1, CCDC179, GARIN1B, RNF151, SPATA31D3, AXDND1,
GOLGA6L10, PRR30, GTSF1L, MS4A6E, SPEM2, GOLGA6L6, GOLGA6L2, HLA-V, CTA-246H3.8, HSFY1P1, RP11-527L4.9, ZDHHC19, SPATA32, PLCZ1, ACSBG2, RP11-24M17.5, SPATA31D5P, GOLGA8O, TEX26, ACKR5, NSF, FSCB, TSKS, RP11-814E24.1, SPATA31C1,
TBC1D28, RP11-504G3.4, GARIN5B, CTC-441N14.4, SPATA31E1, RP11-266L9.3, TRIM42, IQCF4P, FAM209A, HOMER2P2, TBC1D3, RP3-499B10.3, DNAJB7, RP11-98J23.1, RP11-1023L17.2, CCDC136, TRMT5, RP13-254B10.1, RNF133, GOLGA6L3P, CST13P, RP11-147L13.7, GGNBP1, TMCO2, RP11-726G1.1,
AL356053.1, MS4A14, RP11-727F15.14, LMNTD2, RP11-526D8.7, PRSS37, RPL17P43, OR5E1P, SPATA31C2, PRM2, NSUN4, CLK2P1, ELOA2, COX8C, SPMIP9, TMEM191A, PRM1, RP11-160C18.2, RNASE11, AKAP4, DIS3L, RP11-823P9.3, H1-7, TBC1D26, TMCO5A,
PPP1R2C, MROH7, NPIPB6, MYH16, OR7E28P, SPATA31F1, OR11H7, GOLGA6C, RP11-566K19.5, RP11-403F21.4, TRIM17, EVX1, BTBD19, FAM238B, C2orf78, DNAJB3P, GTF2IP12, GARIN6, CCDC54, RFPL3S, C16orf82, PGK2, HSFY1, SPATA31D4, ANTXRL,
CIMAP1D, OR7E101P, RP11-483E23.2, SMKR1, SPATC1, AKNAD1, HSFY2, ACTL7A, FAM209B, RP11-175P13.3, CPAP, OR7E156P, GTF2IP20, SMCP, C20orf173, FNDC8, OR2H1, CFAP144P1, CCDC188, CCDC9, RAD21L1, TMEM191C, C16orf78, CCDC63, GOLGA8K,
SPPL2C, CTB-134H23.2, TXNDC2, SPACA4, TSSK1B, TEX56P, RP11-578F21.4, SLC60A1, GOLGA8G, MROH5, TSSK6, POLR1HASP, SPATA3, CTAGE1, C10orf120, ADAM6, USP6, GARIN1A, GOLGA6L7, SUMO1P1, RP11-402G3.5, CABS1, SPEM1, STPG3
